RNA polymerase III preinitiation complex assembly
Canis lupus familiaris, Gene Ontology annotations

The formation of a large multiprotein-DNA complex that self-assembles on a tRNA gene through the sequential recruitment of the general initiation factors that compose the preinitiation complex (PIC), (which includes BDP1, BRF1, TBP, TFIIIC in human). The PIC engages RNA polymerase III on its DNA template strand and sparks polymerization of the first few RNA nucleotides.

Identifier: GO:0070898
Synonyms: RNA polymerase III transcription PIC biosynthesis; RNA polymerase III transcription PIC formation; RNA polymerase III transcriptional preinitiation complex assembly; RNA polymerase III transcriptional preinitiation complex formation
Parent terms: is a transcription preinitiation complex assembly; part of transcription initiation at RNA polymerase III promoter
Aspect: biological process
Evidence codes: IBA biological aspect of ancestor; IEA electronic annotation

Genes annotated directly (1):
- BDP1 (B double prime 1, subunit of RNA polymerase III transcription initiation factor IIIB): involved in, IBA; IEA
